Organism: Homo sapiens
Source: Enrichr library Rare Diseases GeneRIF Gene Lists
Set type: genes associated with a disease
Resource: https://www.ncbi.nlm.nih.gov/gene/about-generif

Genes (218):
CEACAM4, SDHB, MEN1, RASA1, SDHC, FAS, ZEB1, AQP3, NKX2-1, DIO3, PDGFRB, KRT19, IAPP, PTPN6, GHRL, IFI16, ALCAM, PTGS2, MMP9, IGF1, ISL1, PEBP1, NRAS, SH2B1, MIR129-1,
FLT1, NFKB1, CASR, CA9, TK1, NF1, TYMP, FHIT, ESR1, MMP1, OSMR, STAT1, CDK5, MIR10A, PLAUR, SSTR1, TNFRSF11A, AKT1, CXCR4, VHL, MIR455, SLC5A5, FLT4, FUT4, MTOR,
GALNT3, TG, PTEN, PIK3CA, CXCL8, VGF, ABCB1, MET, SMYD3, CDK4, BCL2, AIP, MIER1, HSPA9, CCNA2, GFRA2, CDK6, HSPA1A, CDKN2B, TP63, LEP, CCKBR, LGALS3, NUPR1, KRAS,
ASCL1, GRAP2, PTPN13, IDH1, WT1, EZH2, STAT3, LIF, TACSTD2, GRK2, NOTCH3, TPX2, NDRG2, TERT, PTGS1, AURKB, GLP1R, FOXA1, HK2, MAPK3, MSTN, POU5F1, PRKDC, PAX8, HPSE,
TP53, TNFRSF8, HPGD, BIRC5, CARTPT, MIR200B, ABCG2, POMC, CD274, DCK, PTPRJ, RAMP1, MDM2, SHH, YAP1, AURKA, OCLN, FOS, PAX9, ERBB2, GFRA1, ZEB2, SLC16A4, RET, SEC23A,
PDCD4, XRCC5, FOXE1, NOTCH1, FBN1, CHGA, ESR2, VTRNA2-1, CDKN2A, URGCP, HSP90AA1, BRAF, TNFSF11, ACKR3, VEGFC, DIO2, SHC3, TNFRSF11B, CTNNB1, STK11, RAF1, ATF4, KDR, CSE1L, CLDN4,
CCNB1, CXCL12, MMP2, CDKN1B, SPP1, TSHR, CLDN7, LRIG1, MMP11, IL18, SDHD, TP53INP1, CEACAM1, PLK1, IDO1, AQP4, GAB1, DRD2, HSPA5, ADIPOQ, PROX1, CLDN1, EIF1AX, SSTR5, DLK1,
ALK, PRLR, LEPR, RB1, CALCA, CST6, PTK2, COMT, MIR182, SLC7A5, SLC7A8, RPS6KB1, MIR375, MIR21, VEGFA, IL6R, SSTR2, TJP1, HRAS, IL6, CCDC6, GFRA3, TNC, EGFR, DPP4,
XIAP, ATG5, BLCAP, TNFSF8, HABP2, CCND1, CLU, MALAT1, NCOA4, SLC2A1, SOS1, PTTG1, HES1, ID1, MKI67, HIF1A, ACTN4, CDKN2C

Gene set: Thyroid cancer medullary
